tetrahydrofolylpolyglutamate biosynthetic process
Mus musculus, Gene Ontology annotations

The chemical reactions and pathways resulting in the formation of tetrahydrofolylpolyglutamate, a folate derivative comprising tetrahydrofolate attached to a chain of glutamate residues.

Identifier: GO:0046901
Synonyms: tetrahydrofolate polyglutamylation; tetrahydrofolyl-[Glu](n) biosynthesis; tetrahydrofolyl-[Glu](n) biosynthetic process; tetrahydrofolylpolyglutamate anabolism; tetrahydrofolylpolyglutamate biosynthesis; tetrahydrofolylpolyglutamate formation
Parent terms: is a folic acid-containing compound biosynthetic process; is a tetrahydrofolylpolyglutamate metabolic process
Aspect: biological process
Evidence codes: IBA biological aspect of ancestor; IDA direct assay; IEA electronic annotation; IMP mutant phenotype; ISO sequence orthology

Genes annotated directly (1):
- Fpgs (folylpolyglutamyl synthetase): involved in, IMP PMID:24532667; IDA PMID:9054377; IBA; IEA; 1 more
